Relations of Homo sapiens S100G in MSigDB transcription factor motif sets, through Pathway Commons

S100G has its expression controlled by CEBPA; FOXF2; MAF; SPI1; VDR.